Disease: Epstein-Barr virus infectious disease
Species: Xenopus laevis
Database: Alliance of Genome Resources disease annotations
Description: A viral infectious disease that has material basis in Human gammaherpesvirus 4 (Lymphocryptovirus humangamma4).
Identifier: DOID:2938
Synonyms: EBV Infection; EBV Infections; Epstein-Barr virus infection; Epstein-Barr Virus Infections; Human Herpes Virus 4 Infections; Human Herpesvirus 4 Infections
Parent terms: is a Herpesviridae Infections; is a Tumor Virus Infections
Child terms with annotated genes: X-linked immunodeficiency with magnesium defect, Epstein-Barr virus infection, and neoplasia (2); infectious mononucleosis (9); Burkitt lymphoma (10)
Evidence codes: IEA electronic annotation

Associated genes (11):
- aicda.L (activation-induced cytidine deaminase L homeolog): marker via orthology, IEA based on AICDA (Hsa)
- aicda.S (activation-induced cytidine deaminase S homeolog): marker via orthology, IEA based on AICDA (Hsa)
- fgfr2.L (fibroblast growth factor receptor 2 L homeolog): implicated via orthology, IEA based on FGFR2 (Hsa)
- fgfr2.S (fibroblast growth factor receptor 2 S homeolog): implicated via orthology, IEA based on FGFR2 (Hsa)
- foxp3.L (forkhead box P3 L homeolog): marker via orthology, IEA based on FOXP3 (Hsa)
- foxp3.S (forkhead box P3 S homeolog): marker via orthology, IEA based on FOXP3 (Hsa)
- itgb2.L (integrin subunit beta 2 L homeolog): marker via orthology, IEA based on ITGB2 (Hsa)
- pten.L (phosphatase and tensin homolog L homeolog): implicated via orthology, IEA based on PTEN (Hsa)
- pten.S (phosphatase and tensin homolog S homeolog): implicated via orthology, IEA based on PTEN (Hsa)
- tp73.L (tumor protein p73 L homeolog): implicated via orthology, IEA based on TP73 (Hsa)
- tp73.S (tumor protein p73 S homeolog): implicated via orthology, IEA based on TP73 (Hsa)

Further genes annotated to more specific terms (19):
cd40.L myc.L calr.L calr.S sod2.S cd40.S faslg.L fas.S cd79b.L magt1.S bcl2l2.S myc.S faslg.S sod2.L magt1.L btk.L gstm1.S bcl2l2.L gstt1.L
